Organism: Homo sapiens
Source: KEA3, PhosphoSitePlus 2021 library
Content: substrates from PhosphoSitePlus

Substrates (26):
- APC (APC regulator of Wnt signaling pathway)
- BACE1 (beta-secretase 1)
- CDH1 (cadherin 1)
- CTNNB1 (catenin beta 1)
- DCK (deoxycytidine kinase)
- DVL2 (dishevelled segment polarity protein 2)
- EPAS1 (endothelial PAS domain protein 1)
- HIF1A (hypoxia inducible factor 1 subunit alpha)
- KIR3DL1 (killer cell immunoglobulin like receptor, three Ig domains and long cytoplasmic tail 1)
- MAPT (microtubule associated protein tau)
- MDM2 (MDM2 proto-oncogene)
- MTSS1 (MTSS I-BAR domain containing 1)
- NCOA3 (nuclear receptor coactivator 3)
- NEDD9 (neural precursor cell expressed, developmentally down-regulated 9)
- PER2 (period circadian regulator 2)
- PPP5C (protein phosphatase 5 catalytic subunit)
- PRKD2 (protein kinase D2)
- PSEN2 (presenilin 2)
- SMARCA4 (SWI/SNF related BAF chromatin remodeling complex subunit ATPase 4)
- TARDBP (TAR DNA binding protein)
- TOP2B (DNA topoisomerase II beta)
- TP53 (tumor protein p53)
- UHRF1 (ubiquitin like with PHD and ring finger domains 1)
- WEE1 (WEE1 G2 checkpoint kinase)
- YAP1 (Yes1 associated transcriptional regulator)
- ZNF322 (zinc finger protein 322)

Kinase: CSNK1D (casein kinase 1 delta)
